# negative regulation of glucagon secretion

Organism: Rattus norvegicus
Source: Gene Ontology annotations
Aspect: biological process
Evidence codes: IDA direct assay; IEA electronic annotation; ISO sequence orthology; ISS sequence or structural similarity

Any process that stops, prevents, or reduces the frequency, rate or extent of the regulated release of glucagon.

Genes annotated directly (5):
- Nucb2 (nucleobindin 2): involved in, IDA PMID:21828181
- Srrm3 (serine/arginine repetitive matrix 3): involved in, ISS; IEA; ISO
- Lep (leptin): involved in, IEA; ISO
- Crh (corticotropin releasing hormone): involved in, IDA PMID:12606499
- Cartpt (CART prepropeptide): involved in, IDA PMID:16443761

Identifier: GO:0070093
Synonyms: down regulation of glucagon secretion; down-regulation of glucagon secretion; downregulation of glucagon secretion
Parent terms: is a regulation of glucagon secretion; is a negative regulation of peptide hormone secretion
Regulates: negatively regulates glucagon secretion
